Non-small cell lung cancer
Homo sapiens, miEAA, KEGG mature

microRNAs (1612):
hsa-let-7a-3p, hsa-let-7a-5p, hsa-let-7b-5p, hsa-let-7c-3p, hsa-let-7c-5p, hsa-let-7d-5p, hsa-let-7e-5p, hsa-let-7f-2-3p, hsa-let-7f-5p, hsa-let-7g-5p, hsa-let-7i-5p, hsa-miR-1-3p, hsa-miR-1-5p, hsa-miR-100-3p, hsa-miR-100-5p, hsa-miR-101-3p, hsa-miR-101-5p, hsa-miR-103a-2-5p, hsa-miR-103a-3p, hsa-miR-103b, hsa-miR-105-5p, hsa-miR-106a-3p, hsa-miR-106a-5p, hsa-miR-106b-3p, hsa-miR-106b-5p,
hsa-miR-107, hsa-miR-10a-5p, hsa-miR-10b-5p, hsa-miR-1178-3p, hsa-miR-1178-5p, hsa-miR-1179, hsa-miR-1180-5p, hsa-miR-1181, hsa-miR-1182, hsa-miR-1183, hsa-miR-1185-1-3p, hsa-miR-1185-2-3p, hsa-miR-1193, hsa-miR-1197, hsa-miR-1199-3p, hsa-miR-1200, hsa-miR-1202, hsa-miR-1206, hsa-miR-1207-3p, hsa-miR-1207-5p, hsa-miR-122-5p, hsa-miR-1224-3p, hsa-miR-1225-3p, hsa-miR-1226-5p, hsa-miR-1227-3p,
hsa-miR-1228-3p, hsa-miR-1229-3p, hsa-miR-122b-3p, hsa-miR-1233-3p, hsa-miR-1233-5p, hsa-miR-1234-3p, hsa-miR-1236-3p, hsa-miR-1237-5p, hsa-miR-124-3p, hsa-miR-124-5p, hsa-miR-1243, hsa-miR-1244, hsa-miR-1245b-3p, hsa-miR-1247-3p, hsa-miR-1248, hsa-miR-1249-3p, hsa-miR-1249-5p, hsa-miR-1253, hsa-miR-1255a, hsa-miR-1255b-5p, hsa-miR-1256, hsa-miR-1257, hsa-miR-1258, hsa-miR-125a-3p, hsa-miR-125a-5p,
hsa-miR-125b-1-3p, hsa-miR-125b-2-3p, hsa-miR-125b-5p, hsa-miR-126-3p, hsa-miR-126-5p, hsa-miR-1260a, hsa-miR-1260b, hsa-miR-1261, hsa-miR-1262, hsa-miR-1264, hsa-miR-1265, hsa-miR-1266-3p, hsa-miR-1267, hsa-miR-1268a, hsa-miR-1268b, hsa-miR-1271-5p, hsa-miR-1272, hsa-miR-1273h-5p, hsa-miR-1275, hsa-miR-1276, hsa-miR-1277-5p, hsa-miR-128-1-5p, hsa-miR-128-3p, hsa-miR-1281, hsa-miR-1285-3p,
hsa-miR-1288-3p, hsa-miR-1288-5p, hsa-miR-129-2-3p, hsa-miR-129-5p, hsa-miR-1293, hsa-miR-1294, hsa-miR-1295b-5p, hsa-miR-1296-3p, hsa-miR-1296-5p, hsa-miR-1298-5p, hsa-miR-1299, hsa-miR-1303, hsa-miR-1304-5p, hsa-miR-1306-3p, hsa-miR-1307-3p, hsa-miR-130a-3p, hsa-miR-130b-3p, hsa-miR-130b-5p, hsa-miR-132-3p, hsa-miR-1323, hsa-miR-1324, hsa-miR-133a-3p, hsa-miR-133a-5p, hsa-miR-133b, hsa-miR-134-3p,
hsa-miR-134-5p, hsa-miR-1343-3p, hsa-miR-1343-5p, hsa-miR-135a-5p, hsa-miR-135b-3p, hsa-miR-137-3p, hsa-miR-138-2-3p, hsa-miR-138-5p, hsa-miR-139-3p, hsa-miR-139-5p, hsa-miR-140-3p, hsa-miR-140-5p, hsa-miR-141-3p, hsa-miR-142-3p, hsa-miR-142-5p, hsa-miR-143-3p, hsa-miR-143-5p, hsa-miR-144-3p, hsa-miR-144-5p, hsa-miR-145-3p, hsa-miR-145-5p, hsa-miR-146a-3p, hsa-miR-146a-5p, hsa-miR-146b-5p, hsa-miR-1470,
hsa-miR-1471, hsa-miR-147a, hsa-miR-148a-3p, hsa-miR-148a-5p, hsa-miR-148b-3p, hsa-miR-149-3p, hsa-miR-149-5p, hsa-miR-150-3p, hsa-miR-150-5p, hsa-miR-151a-5p, hsa-miR-151b, hsa-miR-152-3p, hsa-miR-1537-5p, hsa-miR-1539, hsa-miR-154-3p, hsa-miR-155-3p, hsa-miR-155-5p, hsa-miR-15a-5p, hsa-miR-15b-5p, hsa-miR-16-1-3p, hsa-miR-16-2-3p, hsa-miR-16-5p, hsa-miR-17-3p, hsa-miR-17-5p, hsa-miR-181a-5p,
hsa-miR-181b-2-3p, hsa-miR-181b-3p, hsa-miR-181b-5p, hsa-miR-181c-5p, hsa-miR-181d-5p, hsa-miR-182-3p, hsa-miR-182-5p, hsa-miR-1825, hsa-miR-1827, hsa-miR-183-3p, hsa-miR-183-5p, hsa-miR-184, hsa-miR-185-3p, hsa-miR-185-5p, hsa-miR-186-5p, hsa-miR-187-5p, hsa-miR-188-3p, hsa-miR-188-5p, hsa-miR-18a-3p, hsa-miR-18a-5p, hsa-miR-18b-3p, hsa-miR-18b-5p, hsa-miR-1908-3p, hsa-miR-1908-5p, hsa-miR-1909-3p,
hsa-miR-190a-3p, hsa-miR-191-5p, hsa-miR-1910-3p, hsa-miR-1911-3p, hsa-miR-1912-3p, hsa-miR-1913, hsa-miR-1914-3p, hsa-miR-1915-5p, hsa-miR-192-3p, hsa-miR-192-5p, hsa-miR-193a-3p, hsa-miR-193a-5p, hsa-miR-193b-3p, hsa-miR-193b-5p, hsa-miR-194-3p, hsa-miR-195-3p, hsa-miR-195-5p, hsa-miR-196a-3p, hsa-miR-196a-5p, hsa-miR-196b-3p, hsa-miR-196b-5p, hsa-miR-197-3p, hsa-miR-1972, hsa-miR-1976, hsa-miR-198,
hsa-miR-199a-3p, hsa-miR-199a-5p, hsa-miR-199b-3p, hsa-miR-199b-5p, hsa-miR-19a-3p, hsa-miR-19b-1-5p, hsa-miR-19b-3p, hsa-miR-200a-3p, hsa-miR-200b-3p, hsa-miR-200c-3p, hsa-miR-200c-5p, hsa-miR-202-3p, hsa-miR-203a-3p, hsa-miR-203a-5p, hsa-miR-203b-3p, hsa-miR-204-3p, hsa-miR-204-5p, hsa-miR-205-5p, hsa-miR-2053, hsa-miR-2054, hsa-miR-206, hsa-miR-208a-3p, hsa-miR-208b-3p, hsa-miR-20a-5p, hsa-miR-20b-3p,
hsa-miR-20b-5p, hsa-miR-21-3p, hsa-miR-21-5p, hsa-miR-210-3p, hsa-miR-211-3p, hsa-miR-211-5p, hsa-miR-2110, hsa-miR-2113, hsa-miR-2115-5p, hsa-miR-2116-5p, hsa-miR-2117, hsa-miR-212-3p, hsa-miR-214-3p, hsa-miR-214-5p, hsa-miR-215-5p, hsa-miR-216a-3p, hsa-miR-216a-5p, hsa-miR-216b-3p, hsa-miR-216b-5p, hsa-miR-217-5p, hsa-miR-218-1-3p, hsa-miR-218-5p, hsa-miR-219a-2-3p, hsa-miR-219a-5p, hsa-miR-219b-3p,
hsa-miR-22-3p, hsa-miR-22-5p, hsa-miR-221-3p, hsa-miR-221-5p, hsa-miR-222-3p, hsa-miR-222-5p, hsa-miR-223-3p, hsa-miR-223-5p, hsa-miR-224-3p, hsa-miR-224-5p, hsa-miR-2276-3p, hsa-miR-2277-3p, hsa-miR-2278, hsa-miR-2355-5p, hsa-miR-2392, hsa-miR-23a-3p, hsa-miR-23a-5p, hsa-miR-23b-3p, hsa-miR-23b-5p, hsa-miR-24-3p, hsa-miR-2467-3p, hsa-miR-2467-5p, hsa-miR-25-3p, hsa-miR-25-5p, hsa-miR-2681-5p,
hsa-miR-2682-3p, hsa-miR-2682-5p, hsa-miR-26a-1-3p, hsa-miR-26a-5p, hsa-miR-26b-5p, hsa-miR-27a-3p, hsa-miR-27a-5p, hsa-miR-27b-3p, hsa-miR-28-3p, hsa-miR-28-5p, hsa-miR-2861, hsa-miR-296-3p, hsa-miR-297, hsa-miR-298, hsa-miR-299-5p, hsa-miR-29a-3p, hsa-miR-29b-1-5p, hsa-miR-29b-3p, hsa-miR-29c-3p, hsa-miR-300, hsa-miR-301a-3p, hsa-miR-301a-5p, hsa-miR-301b-3p, hsa-miR-301b-5p, hsa-miR-302a-3p,
hsa-miR-302a-5p, hsa-miR-302b-3p, hsa-miR-302b-5p, hsa-miR-302c-3p, hsa-miR-302c-5p, hsa-miR-302d-3p, hsa-miR-302d-5p, hsa-miR-302e, hsa-miR-302f, hsa-miR-3064-3p, hsa-miR-3065-5p, hsa-miR-30a-3p, hsa-miR-30a-5p, hsa-miR-30b-3p, hsa-miR-30b-5p, hsa-miR-30c-1-3p, hsa-miR-30c-2-3p, hsa-miR-30c-5p, hsa-miR-30d-3p, hsa-miR-30d-5p, hsa-miR-30e-3p, hsa-miR-30e-5p, hsa-miR-31-3p, hsa-miR-31-5p, hsa-miR-3115,
hsa-miR-3116, hsa-miR-3119, hsa-miR-3120-3p, hsa-miR-3120-5p, hsa-miR-3121-3p, hsa-miR-3121-5p, hsa-miR-3122, hsa-miR-3123, hsa-miR-3124-3p, hsa-miR-3125, hsa-miR-3126-5p, hsa-miR-3127-3p, hsa-miR-3127-5p, hsa-miR-3128, hsa-miR-3129-5p, hsa-miR-3130-5p, hsa-miR-3134, hsa-miR-3135a, hsa-miR-3135b, hsa-miR-3136-3p, hsa-miR-3137, hsa-miR-3138, hsa-miR-3139, hsa-miR-3140-3p, hsa-miR-3140-5p,
hsa-miR-3143, hsa-miR-3144-3p, hsa-miR-3145-5p, hsa-miR-3147, hsa-miR-3148, hsa-miR-3150a-3p, hsa-miR-3150b-3p, hsa-miR-3152-3p, hsa-miR-3153, hsa-miR-3155a, hsa-miR-3155b, hsa-miR-3156-3p, hsa-miR-3156-5p, hsa-miR-3157-3p, hsa-miR-3157-5p, hsa-miR-3158-5p, hsa-miR-3159, hsa-miR-3160-3p, hsa-miR-3160-5p, hsa-miR-3165, hsa-miR-3169, hsa-miR-3170, hsa-miR-3173-3p, hsa-miR-3175, hsa-miR-3179,
hsa-miR-3180, hsa-miR-3180-3p, hsa-miR-3180-5p, hsa-miR-3183, hsa-miR-3184-5p, hsa-miR-3185, hsa-miR-3187-5p, hsa-miR-3188, hsa-miR-3189-5p, hsa-miR-3190-3p, hsa-miR-3190-5p, hsa-miR-3191-5p, hsa-miR-3192-5p, hsa-miR-3193, hsa-miR-3194-3p, hsa-miR-3194-5p, hsa-miR-3196, hsa-miR-3199, hsa-miR-32-3p, hsa-miR-32-5p, hsa-miR-3202, hsa-miR-320a-3p, hsa-miR-320b, hsa-miR-320e, hsa-miR-323a-3p,
hsa-miR-323a-5p, hsa-miR-323b-3p, hsa-miR-323b-5p, hsa-miR-324-3p, hsa-miR-324-5p, hsa-miR-326, hsa-miR-328-5p, hsa-miR-329-3p, hsa-miR-329-5p, hsa-miR-330-3p, hsa-miR-330-5p, hsa-miR-331-3p, hsa-miR-331-5p, hsa-miR-335-3p, hsa-miR-335-5p, hsa-miR-337-3p, hsa-miR-338-3p, hsa-miR-33a-3p, hsa-miR-33a-5p, hsa-miR-340-5p, hsa-miR-342-3p, hsa-miR-342-5p, hsa-miR-345-3p, hsa-miR-345-5p, hsa-miR-346,
hsa-miR-34a-3p, hsa-miR-34a-5p, hsa-miR-34b-3p, hsa-miR-34b-5p, hsa-miR-34c-5p, hsa-miR-3529-3p, hsa-miR-3605-5p, hsa-miR-3606-3p, hsa-miR-3606-5p, hsa-miR-3609, hsa-miR-361-3p, hsa-miR-361-5p, hsa-miR-3612, hsa-miR-3613-3p, hsa-miR-3613-5p, hsa-miR-3614-3p, hsa-miR-3614-5p, hsa-miR-3616-3p, hsa-miR-3616-5p, hsa-miR-3617-5p, hsa-miR-3619-5p, hsa-miR-362-3p, hsa-miR-3620-3p, hsa-miR-3622a-3p, hsa-miR-3622b-3p,
hsa-miR-3622b-5p, hsa-miR-363-3p, hsa-miR-363-5p, hsa-miR-3648, hsa-miR-3649, hsa-miR-3650, hsa-miR-3652, hsa-miR-3657, hsa-miR-3658, hsa-miR-3659, hsa-miR-365a-3p, hsa-miR-365a-5p, hsa-miR-365b-3p, hsa-miR-365b-5p, hsa-miR-3662, hsa-miR-3663-3p, hsa-miR-3663-5p, hsa-miR-3664-5p, hsa-miR-3665, hsa-miR-3666, hsa-miR-3667-3p, hsa-miR-3667-5p, hsa-miR-3668, hsa-miR-367-3p, hsa-miR-367-5p,
hsa-miR-3671, hsa-miR-3672, hsa-miR-3674, hsa-miR-3675-3p, hsa-miR-3675-5p, hsa-miR-3678-3p, hsa-miR-3678-5p, hsa-miR-3679-3p, hsa-miR-3681-3p, hsa-miR-3682-5p, hsa-miR-3685, hsa-miR-3688-5p, hsa-miR-3689a-3p, hsa-miR-3689b-3p, hsa-miR-3689c, hsa-miR-3689d, hsa-miR-369-3p, hsa-miR-3690, hsa-miR-3692-3p, hsa-miR-3692-5p, hsa-miR-370-3p, hsa-miR-3714, hsa-miR-371a-5p, hsa-miR-371b-3p, hsa-miR-371b-5p,
hsa-miR-372-3p, hsa-miR-372-5p, hsa-miR-373-3p, hsa-miR-373-5p, hsa-miR-374a-3p, hsa-miR-374a-5p, hsa-miR-374b-5p, hsa-miR-374c-5p, hsa-miR-375-3p, hsa-miR-376a-3p, hsa-miR-376b-3p, hsa-miR-376c-3p, hsa-miR-377-3p, hsa-miR-378a-3p, hsa-miR-378a-5p, hsa-miR-378b, hsa-miR-378c, hsa-miR-378d, hsa-miR-378e, hsa-miR-378f, hsa-miR-378h, hsa-miR-378i, hsa-miR-378j, hsa-miR-380-5p, hsa-miR-381-3p,
hsa-miR-382-3p, hsa-miR-382-5p, hsa-miR-383-3p, hsa-miR-383-5p, hsa-miR-384, hsa-miR-3907, hsa-miR-3909, hsa-miR-3910, hsa-miR-3911, hsa-miR-3913-5p, hsa-miR-3914, hsa-miR-3915, hsa-miR-3916, hsa-miR-3919, hsa-miR-3921, hsa-miR-3922-5p, hsa-miR-3924, hsa-miR-3925-5p, hsa-miR-3926, hsa-miR-3927-3p, hsa-miR-3927-5p, hsa-miR-3928-3p, hsa-miR-3929, hsa-miR-3934-3p, hsa-miR-3934-5p,
hsa-miR-3936, hsa-miR-3937, hsa-miR-3940-3p, hsa-miR-3940-5p, hsa-miR-3941, hsa-miR-3942-3p, hsa-miR-3945, hsa-miR-3960, hsa-miR-3972, hsa-miR-3973, hsa-miR-3974, hsa-miR-3975, hsa-miR-3976, hsa-miR-3978, hsa-miR-409-3p, hsa-miR-410-3p, hsa-miR-410-5p, hsa-miR-411-5p, hsa-miR-412-3p, hsa-miR-421, hsa-miR-422a, hsa-miR-423-3p, hsa-miR-423-5p, hsa-miR-424-5p, hsa-miR-425-3p,
hsa-miR-425-5p, hsa-miR-4252, hsa-miR-4253, hsa-miR-4254, hsa-miR-4255, hsa-miR-4256, hsa-miR-4257, hsa-miR-4258, hsa-miR-4260, hsa-miR-4261, hsa-miR-4265, hsa-miR-4267, hsa-miR-4268, hsa-miR-4270, hsa-miR-4271, hsa-miR-4272, hsa-miR-4273, hsa-miR-4275, hsa-miR-4276, hsa-miR-4277, hsa-miR-4278, hsa-miR-4279, hsa-miR-4281, hsa-miR-4282, hsa-miR-4283,
hsa-miR-4284, hsa-miR-4286, hsa-miR-4287, hsa-miR-4288, hsa-miR-4289, hsa-miR-429, hsa-miR-4290, hsa-miR-4291, hsa-miR-4292, hsa-miR-4295, hsa-miR-4296, hsa-miR-4297, hsa-miR-4300, hsa-miR-4301, hsa-miR-4302, hsa-miR-4306, hsa-miR-4307, hsa-miR-4308, hsa-miR-431-5p, hsa-miR-4310, hsa-miR-4311, hsa-miR-4314, hsa-miR-4315, hsa-miR-4316, hsa-miR-4317,
hsa-miR-4318, hsa-miR-432-3p, hsa-miR-4322, hsa-miR-4324, hsa-miR-4325, hsa-miR-4326, hsa-miR-4328, hsa-miR-4329, hsa-miR-433-3p, hsa-miR-433-5p, hsa-miR-4418, hsa-miR-4420, hsa-miR-4422, hsa-miR-4423-5p, hsa-miR-4424, hsa-miR-4425, hsa-miR-4426, hsa-miR-4427, hsa-miR-4428, hsa-miR-4430, hsa-miR-4432, hsa-miR-4433a-3p, hsa-miR-4433b-3p, hsa-miR-4434, hsa-miR-4435,
hsa-miR-4436a, hsa-miR-4436b-3p, hsa-miR-4438, hsa-miR-4441, hsa-miR-4446-3p, hsa-miR-4450, hsa-miR-4452, hsa-miR-4453, hsa-miR-4455, hsa-miR-4457, hsa-miR-4458, hsa-miR-4464, hsa-miR-4467, hsa-miR-4468, hsa-miR-4469, hsa-miR-4476, hsa-miR-4477a, hsa-miR-4478, hsa-miR-448, hsa-miR-4480, hsa-miR-4482-5p, hsa-miR-4483, hsa-miR-4486, hsa-miR-4487, hsa-miR-4488,
hsa-miR-4490, hsa-miR-4491, hsa-miR-4495, hsa-miR-4496, hsa-miR-449a, hsa-miR-449b-3p, hsa-miR-449b-5p, hsa-miR-449c-5p, hsa-miR-4500, hsa-miR-4504, hsa-miR-4505, hsa-miR-4506, hsa-miR-4507, hsa-miR-450a-1-3p, hsa-miR-450a-2-3p, hsa-miR-450b-3p, hsa-miR-4510, hsa-miR-4512, hsa-miR-4514, hsa-miR-4516, hsa-miR-4517, hsa-miR-4519, hsa-miR-451a, hsa-miR-451b, hsa-miR-452-5p,
hsa-miR-4524a-3p, hsa-miR-4524a-5p, hsa-miR-4524b-3p, hsa-miR-4524b-5p, hsa-miR-4525, hsa-miR-4527, hsa-miR-4530, hsa-miR-4531, hsa-miR-4533, hsa-miR-4534, hsa-miR-4537, hsa-miR-4538, hsa-miR-454-3p, hsa-miR-454-5p, hsa-miR-455-3p, hsa-miR-455-5p, hsa-miR-4632-3p, hsa-miR-4632-5p, hsa-miR-4633-3p, hsa-miR-4635, hsa-miR-4638-3p, hsa-miR-4638-5p, hsa-miR-4639-3p, hsa-miR-4639-5p, hsa-miR-4641,
hsa-miR-4642, hsa-miR-4643, hsa-miR-4644, hsa-miR-4645-3p, hsa-miR-4645-5p, hsa-miR-4646-5p, hsa-miR-4647, hsa-miR-4648, hsa-miR-4649-3p, hsa-miR-4649-5p, hsa-miR-4650-3p, hsa-miR-4650-5p, hsa-miR-4651, hsa-miR-4653-5p, hsa-miR-4654, hsa-miR-4657, hsa-miR-4658, hsa-miR-4659a-3p, hsa-miR-4659b-3p, hsa-miR-466, hsa-miR-4660, hsa-miR-4662b, hsa-miR-4664-5p, hsa-miR-4665-5p, hsa-miR-4666a-3p,
hsa-miR-4666a-5p, hsa-miR-4666b, hsa-miR-4667-3p, hsa-miR-4668-5p, hsa-miR-4669, hsa-miR-4670-5p, hsa-miR-4672, hsa-miR-4673, hsa-miR-4675, hsa-miR-4676-5p, hsa-miR-4677-5p, hsa-miR-4678, hsa-miR-4680-3p, hsa-miR-4680-5p, hsa-miR-4681, hsa-miR-4682, hsa-miR-4684-5p, hsa-miR-4685-3p, hsa-miR-4685-5p, hsa-miR-4686, hsa-miR-4688, hsa-miR-4689, hsa-miR-4690-3p, hsa-miR-4691-3p, hsa-miR-4691-5p,
hsa-miR-4692, hsa-miR-4693-3p, hsa-miR-4693-5p, hsa-miR-4694-3p, hsa-miR-4695-3p, hsa-miR-4695-5p, hsa-miR-4696, hsa-miR-4697-3p, hsa-miR-4697-5p, hsa-miR-4698, hsa-miR-4700-3p, hsa-miR-4701-3p, hsa-miR-4703-3p, hsa-miR-4706, hsa-miR-4708-5p, hsa-miR-4709-3p, hsa-miR-4709-5p, hsa-miR-4710, hsa-miR-4714-3p, hsa-miR-4714-5p, hsa-miR-4715-3p, hsa-miR-4715-5p, hsa-miR-4716-3p, hsa-miR-4717-3p, hsa-miR-4717-5p,
hsa-miR-4718, hsa-miR-4719, hsa-miR-4720-3p, hsa-miR-4720-5p, hsa-miR-4721, hsa-miR-4722-3p, hsa-miR-4722-5p, hsa-miR-4723-3p, hsa-miR-4723-5p, hsa-miR-4724-3p, hsa-miR-4724-5p, hsa-miR-4725-3p, hsa-miR-4725-5p, hsa-miR-4727-5p, hsa-miR-4728-5p, hsa-miR-4731-3p, hsa-miR-4731-5p, hsa-miR-4732-3p, hsa-miR-4732-5p, hsa-miR-4734, hsa-miR-4735-3p, hsa-miR-4736, hsa-miR-4741, hsa-miR-4742-3p, hsa-miR-4742-5p,
hsa-miR-4746-3p, hsa-miR-4747-5p, hsa-miR-4748, hsa-miR-4749-5p, hsa-miR-4750-3p, hsa-miR-4753-3p, hsa-miR-4753-5p, hsa-miR-4755-3p, hsa-miR-4756-3p, hsa-miR-4757-3p, hsa-miR-4758-3p, hsa-miR-4761-3p, hsa-miR-4761-5p, hsa-miR-4762-5p, hsa-miR-4763-3p, hsa-miR-4763-5p, hsa-miR-4768-3p, hsa-miR-4768-5p, hsa-miR-4769-3p, hsa-miR-4769-5p, hsa-miR-4770, hsa-miR-4772-3p, hsa-miR-4773, hsa-miR-4774-5p, hsa-miR-4778-3p,
hsa-miR-4778-5p, hsa-miR-4779, hsa-miR-4781-3p, hsa-miR-4782-5p, hsa-miR-4784, hsa-miR-4786-3p, hsa-miR-4786-5p, hsa-miR-4789-3p, hsa-miR-4789-5p, hsa-miR-4790-3p, hsa-miR-4790-5p, hsa-miR-4793-3p, hsa-miR-4793-5p, hsa-miR-4794, hsa-miR-4795-3p, hsa-miR-4795-5p, hsa-miR-4796-3p, hsa-miR-4797-5p, hsa-miR-4799-3p, hsa-miR-4799-5p, hsa-miR-4801, hsa-miR-4802-3p, hsa-miR-4803, hsa-miR-4804-3p, hsa-miR-483-3p,
hsa-miR-483-5p, hsa-miR-484, hsa-miR-485-5p, hsa-miR-486-3p, hsa-miR-486-5p, hsa-miR-487a-3p, hsa-miR-487b-3p, hsa-miR-488-3p, hsa-miR-488-5p, hsa-miR-490-3p, hsa-miR-490-5p, hsa-miR-491-3p, hsa-miR-491-5p, hsa-miR-492, hsa-miR-493-5p, hsa-miR-494-3p, hsa-miR-495-3p, hsa-miR-496, hsa-miR-497-5p, hsa-miR-498-5p, hsa-miR-4999-5p, hsa-miR-499a-3p, hsa-miR-499a-5p, hsa-miR-499b-3p, hsa-miR-5000-3p,
hsa-miR-5000-5p, hsa-miR-5001-3p, hsa-miR-5002-3p, hsa-miR-5003-5p, hsa-miR-5006-5p, hsa-miR-5007-5p, hsa-miR-5008-5p, hsa-miR-5009-3p, hsa-miR-500a-3p, hsa-miR-500a-5p, hsa-miR-500b-3p, hsa-miR-501-3p, hsa-miR-501-5p, hsa-miR-5010-3p, hsa-miR-5010-5p, hsa-miR-5011-5p, hsa-miR-502-3p, hsa-miR-503-5p, hsa-miR-504-3p, hsa-miR-504-5p, hsa-miR-505-3p, hsa-miR-505-5p, hsa-miR-506-3p, hsa-miR-506-5p, hsa-miR-508-5p,
hsa-miR-5087, hsa-miR-5088-3p, hsa-miR-5089-3p, hsa-miR-5089-5p, hsa-miR-509-3-5p, hsa-miR-509-5p, hsa-miR-5091, hsa-miR-5093, hsa-miR-512-5p, hsa-miR-513a-3p, hsa-miR-513a-5p, hsa-miR-513b-3p, hsa-miR-513b-5p, hsa-miR-513c-3p, hsa-miR-514a-5p, hsa-miR-515-3p, hsa-miR-516b-5p, hsa-miR-5187-3p, hsa-miR-5189-5p, hsa-miR-518a-3p, hsa-miR-518a-5p, hsa-miR-518b, hsa-miR-518c-3p, hsa-miR-518c-5p, hsa-miR-518d-3p,
hsa-miR-518d-5p, hsa-miR-518e-5p, hsa-miR-518f-3p, hsa-miR-518f-5p, hsa-miR-5190, hsa-miR-5193, hsa-miR-5194, hsa-miR-5195-3p, hsa-miR-5196-3p, hsa-miR-5196-5p, hsa-miR-5197-3p, hsa-miR-5197-5p, hsa-miR-519a-3p, hsa-miR-519a-5p, hsa-miR-519b-3p, hsa-miR-519b-5p, hsa-miR-519c-3p, hsa-miR-519c-5p, hsa-miR-519d-3p, hsa-miR-519e-3p, hsa-miR-520a-3p, hsa-miR-520a-5p, hsa-miR-520b-3p, hsa-miR-520c-3p, hsa-miR-520c-5p,
hsa-miR-520d-3p, hsa-miR-520e-3p, hsa-miR-520f-5p, hsa-miR-520g-3p, hsa-miR-520g-5p, hsa-miR-520h, hsa-miR-522-3p, hsa-miR-522-5p, hsa-miR-523-5p, hsa-miR-525-5p, hsa-miR-526a-5p, hsa-miR-526b-3p, hsa-miR-526b-5p, hsa-miR-527, hsa-miR-532-3p, hsa-miR-539-5p, hsa-miR-541-3p, hsa-miR-541-5p, hsa-miR-542-3p, hsa-miR-542-5p, hsa-miR-543, hsa-miR-544a, hsa-miR-544b, hsa-miR-545-3p, hsa-miR-545-5p,
hsa-miR-548a-3p, hsa-miR-548a-5p, hsa-miR-548ab, hsa-miR-548ac, hsa-miR-548ad-5p, hsa-miR-548ae-3p, hsa-miR-548ae-5p, hsa-miR-548ah-3p, hsa-miR-548ah-5p, hsa-miR-548aj-3p, hsa-miR-548ak, hsa-miR-548am-3p, hsa-miR-548am-5p, hsa-miR-548an, hsa-miR-548ap-5p, hsa-miR-548aq-3p, hsa-miR-548aq-5p, hsa-miR-548ar-3p, hsa-miR-548ar-5p, hsa-miR-548as-5p, hsa-miR-548au-3p, hsa-miR-548au-5p, hsa-miR-548av-3p, hsa-miR-548av-5p, hsa-miR-548ay-5p,
hsa-miR-548az-3p, hsa-miR-548az-5p, hsa-miR-548b-3p, hsa-miR-548b-5p, hsa-miR-548bb-3p, hsa-miR-548bb-5p, hsa-miR-548c-3p, hsa-miR-548c-5p, hsa-miR-548d-3p, hsa-miR-548d-5p, hsa-miR-548e-3p, hsa-miR-548e-5p, hsa-miR-548f-3p, hsa-miR-548g-3p, hsa-miR-548h-3p, hsa-miR-548h-5p, hsa-miR-548i, hsa-miR-548j-3p, hsa-miR-548j-5p, hsa-miR-548k, hsa-miR-548l, hsa-miR-548m, hsa-miR-548n, hsa-miR-548o-3p, hsa-miR-548o-5p,
hsa-miR-548s, hsa-miR-548t-5p, hsa-miR-548u, hsa-miR-548v, hsa-miR-548w, hsa-miR-548x-3p, hsa-miR-548y, hsa-miR-548z, hsa-miR-550a-3p, hsa-miR-551b-5p, hsa-miR-552-3p, hsa-miR-552-5p, hsa-miR-555, hsa-miR-556-5p, hsa-miR-5571-5p, hsa-miR-5572, hsa-miR-5579-3p, hsa-miR-558, hsa-miR-5580-3p, hsa-miR-5581-3p, hsa-miR-5581-5p, hsa-miR-5582-3p, hsa-miR-5582-5p, hsa-miR-5583-3p, hsa-miR-5584-5p,
hsa-miR-5585-3p, hsa-miR-5586-3p, hsa-miR-5587-3p, hsa-miR-5587-5p, hsa-miR-5588-5p, hsa-miR-5589-3p, hsa-miR-5589-5p, hsa-miR-559, hsa-miR-5590-3p, hsa-miR-5591-3p, hsa-miR-5591-5p, hsa-miR-561-5p, hsa-miR-562, hsa-miR-563, hsa-miR-564, hsa-miR-567, hsa-miR-5681a, hsa-miR-5681b, hsa-miR-5682, hsa-miR-5683, hsa-miR-5684, hsa-miR-5685, hsa-miR-569, hsa-miR-5691, hsa-miR-5692a,
hsa-miR-5692b, hsa-miR-5692c, hsa-miR-5693, hsa-miR-5698, hsa-miR-5699-5p, hsa-miR-570-3p, hsa-miR-5701, hsa-miR-5702, hsa-miR-5703, hsa-miR-5706, hsa-miR-572, hsa-miR-573, hsa-miR-5739, hsa-miR-574-3p, hsa-miR-574-5p, hsa-miR-575, hsa-miR-576-3p, hsa-miR-576-5p, hsa-miR-577, hsa-miR-578, hsa-miR-5787, hsa-miR-579-3p, hsa-miR-581, hsa-miR-582-5p, hsa-miR-583,
hsa-miR-584-5p, hsa-miR-585-3p, hsa-miR-587, hsa-miR-589-3p, hsa-miR-590-5p, hsa-miR-592, hsa-miR-593-3p, hsa-miR-593-5p, hsa-miR-595, hsa-miR-596, hsa-miR-603, hsa-miR-605-5p, hsa-miR-6069, hsa-miR-607, hsa-miR-6072, hsa-miR-6073, hsa-miR-6074, hsa-miR-6077, hsa-miR-6079, hsa-miR-608, hsa-miR-6081, hsa-miR-6083, hsa-miR-6085, hsa-miR-6088, hsa-miR-6089,
hsa-miR-6090, hsa-miR-610, hsa-miR-612, hsa-miR-6124, hsa-miR-6127, hsa-miR-6129, hsa-miR-613, hsa-miR-6130, hsa-miR-6132, hsa-miR-6133, hsa-miR-6134, hsa-miR-615-3p, hsa-miR-615-5p, hsa-miR-616-3p, hsa-miR-616-5p, hsa-miR-6165, hsa-miR-618, hsa-miR-619-3p, hsa-miR-619-5p, hsa-miR-621, hsa-miR-622, hsa-miR-624-3p, hsa-miR-624-5p, hsa-miR-625-3p, hsa-miR-625-5p,
hsa-miR-627-3p, hsa-miR-632, hsa-miR-633, hsa-miR-637, hsa-miR-638, hsa-miR-639, hsa-miR-640, hsa-miR-641, hsa-miR-642a-3p, hsa-miR-642a-5p, hsa-miR-642b-3p, hsa-miR-642b-5p, hsa-miR-644a, hsa-miR-645, hsa-miR-646, hsa-miR-647, hsa-miR-6499-3p, hsa-miR-650, hsa-miR-6500-3p, hsa-miR-6500-5p, hsa-miR-6501-3p, hsa-miR-6501-5p, hsa-miR-6503-3p, hsa-miR-6503-5p, hsa-miR-6506-5p,
hsa-miR-6507-5p, hsa-miR-6508-3p, hsa-miR-651-3p, hsa-miR-6511a-5p, hsa-miR-6512-3p, hsa-miR-6513-5p, hsa-miR-6514-3p, hsa-miR-6515-3p, hsa-miR-6516-3p, hsa-miR-6516-5p, hsa-miR-652-3p, hsa-miR-653-3p, hsa-miR-654-3p, hsa-miR-654-5p, hsa-miR-655-3p, hsa-miR-655-5p, hsa-miR-656-3p, hsa-miR-657, hsa-miR-658, hsa-miR-660-3p, hsa-miR-660-5p, hsa-miR-661, hsa-miR-663a, hsa-miR-664a-5p, hsa-miR-665,
hsa-miR-668-3p, hsa-miR-670-3p, hsa-miR-671-5p, hsa-miR-6715a-3p, hsa-miR-6716-3p, hsa-miR-6716-5p, hsa-miR-6717-5p, hsa-miR-6720-5p, hsa-miR-6721-5p, hsa-miR-6722-3p, hsa-miR-6726-3p, hsa-miR-6726-5p, hsa-miR-6727-3p, hsa-miR-6728-3p, hsa-miR-6728-5p, hsa-miR-6729-5p, hsa-miR-6730-3p, hsa-miR-6730-5p, hsa-miR-6731-5p, hsa-miR-6732-3p, hsa-miR-6732-5p, hsa-miR-6733-5p, hsa-miR-6734-3p, hsa-miR-6734-5p, hsa-miR-6735-3p,
hsa-miR-6735-5p, hsa-miR-6736-3p, hsa-miR-6736-5p, hsa-miR-6737-5p, hsa-miR-6738-3p, hsa-miR-6738-5p, hsa-miR-6739-3p, hsa-miR-6739-5p, hsa-miR-6740-5p, hsa-miR-6741-3p, hsa-miR-6742-3p, hsa-miR-6743-5p, hsa-miR-6745, hsa-miR-6746-5p, hsa-miR-6747-3p, hsa-miR-6747-5p, hsa-miR-6748-3p, hsa-miR-6749-3p, hsa-miR-6749-5p, hsa-miR-675-5p, hsa-miR-6751-5p, hsa-miR-6752-3p, hsa-miR-6752-5p, hsa-miR-6753-3p, hsa-miR-6753-5p,
hsa-miR-6754-3p, hsa-miR-6754-5p, hsa-miR-6756-3p, hsa-miR-6756-5p, hsa-miR-6757-3p, hsa-miR-6757-5p, hsa-miR-6758-5p, hsa-miR-6759-5p, hsa-miR-676-5p, hsa-miR-6760-5p, hsa-miR-6761-5p, hsa-miR-6762-3p, hsa-miR-6763-5p, hsa-miR-6764-3p, hsa-miR-6765-3p, hsa-miR-6765-5p, hsa-miR-6766-5p, hsa-miR-6768-3p, hsa-miR-6768-5p, hsa-miR-6769a-3p, hsa-miR-6769b-3p, hsa-miR-6770-3p, hsa-miR-6771-3p, hsa-miR-6771-5p, hsa-miR-6773-3p,
hsa-miR-6777-3p, hsa-miR-6777-5p, hsa-miR-6778-3p, hsa-miR-6778-5p, hsa-miR-6779-5p, hsa-miR-6780a-3p, hsa-miR-6780a-5p, hsa-miR-6780b-5p, hsa-miR-6781-3p, hsa-miR-6782-3p, hsa-miR-6783-3p, hsa-miR-6783-5p, hsa-miR-6785-5p, hsa-miR-6786-3p, hsa-miR-6786-5p, hsa-miR-6787-3p, hsa-miR-6787-5p, hsa-miR-6788-5p, hsa-miR-6789-3p, hsa-miR-6789-5p, hsa-miR-6790-3p, hsa-miR-6790-5p, hsa-miR-6791-3p, hsa-miR-6791-5p, hsa-miR-6792-3p,
hsa-miR-6792-5p, hsa-miR-6794-5p, hsa-miR-6795-5p, hsa-miR-6796-5p, hsa-miR-6797-5p, hsa-miR-6798-5p, hsa-miR-6799-5p, hsa-miR-6801-5p, hsa-miR-6802-5p, hsa-miR-6803-3p, hsa-miR-6803-5p, hsa-miR-6804-3p, hsa-miR-6805-3p, hsa-miR-6805-5p, hsa-miR-6807-3p, hsa-miR-6807-5p, hsa-miR-6808-3p, hsa-miR-6808-5p, hsa-miR-6809-3p, hsa-miR-6809-5p, hsa-miR-6810-5p, hsa-miR-6811-3p, hsa-miR-6812-5p, hsa-miR-6813-5p, hsa-miR-6814-5p,
hsa-miR-6815-5p, hsa-miR-6816-5p, hsa-miR-6817-3p, hsa-miR-6817-5p, hsa-miR-6818-3p, hsa-miR-6818-5p, hsa-miR-6819-3p, hsa-miR-6819-5p, hsa-miR-6821-3p, hsa-miR-6821-5p, hsa-miR-6824-3p, hsa-miR-6825-5p, hsa-miR-6827-5p, hsa-miR-6828-3p, hsa-miR-6828-5p, hsa-miR-6829-3p, hsa-miR-6829-5p, hsa-miR-6830-5p, hsa-miR-6831-5p, hsa-miR-6832-3p, hsa-miR-6832-5p, hsa-miR-6833-3p, hsa-miR-6833-5p, hsa-miR-6834-5p, hsa-miR-6835-3p,
hsa-miR-6835-5p, hsa-miR-6836-3p, hsa-miR-6836-5p, hsa-miR-6837-5p, hsa-miR-6838-5p, hsa-miR-6839-5p, hsa-miR-6840-3p, hsa-miR-6841-5p, hsa-miR-6842-3p, hsa-miR-6842-5p, hsa-miR-6843-3p, hsa-miR-6844, hsa-miR-6845-3p, hsa-miR-6846-3p, hsa-miR-6846-5p, hsa-miR-6847-3p, hsa-miR-6847-5p, hsa-miR-6848-3p, hsa-miR-6848-5p, hsa-miR-6849-3p, hsa-miR-6851-5p, hsa-miR-6852-3p, hsa-miR-6852-5p, hsa-miR-6853-5p, hsa-miR-6854-5p,
hsa-miR-6855-5p, hsa-miR-6856-5p, hsa-miR-6857-5p, hsa-miR-6858-3p, hsa-miR-6858-5p, hsa-miR-6859-3p, hsa-miR-6859-5p, hsa-miR-6860, hsa-miR-6861-5p, hsa-miR-6862-5p, hsa-miR-6864-3p, hsa-miR-6865-5p, hsa-miR-6866-3p, hsa-miR-6866-5p, hsa-miR-6867-3p, hsa-miR-6867-5p, hsa-miR-6868-3p, hsa-miR-6868-5p, hsa-miR-6869-5p, hsa-miR-6870-5p, hsa-miR-6871-3p, hsa-miR-6871-5p, hsa-miR-6872-3p, hsa-miR-6873-3p, hsa-miR-6873-5p,
hsa-miR-6874-5p, hsa-miR-6875-3p, hsa-miR-6875-5p, hsa-miR-6876-5p, hsa-miR-6877-3p, hsa-miR-6878-3p, hsa-miR-6878-5p, hsa-miR-6879-5p, hsa-miR-6880-5p, hsa-miR-6881-3p, hsa-miR-6882-3p, hsa-miR-6882-5p, hsa-miR-6883-3p, hsa-miR-6883-5p, hsa-miR-6884-3p, hsa-miR-6884-5p, hsa-miR-6885-3p, hsa-miR-6885-5p, hsa-miR-6886-3p, hsa-miR-6887-3p, hsa-miR-6887-5p, hsa-miR-6888-3p, hsa-miR-6888-5p, hsa-miR-6889-3p, hsa-miR-6890-5p,
hsa-miR-6891-3p, hsa-miR-6891-5p, hsa-miR-6893-3p, hsa-miR-6893-5p, hsa-miR-6894-3p, hsa-miR-6894-5p, hsa-miR-6895-3p, hsa-miR-6895-5p, hsa-miR-7-1-3p, hsa-miR-7-5p, hsa-miR-708-3p, hsa-miR-708-5p, hsa-miR-7106-5p, hsa-miR-7107-3p, hsa-miR-7107-5p, hsa-miR-7109-3p, hsa-miR-7109-5p, hsa-miR-711, hsa-miR-7110-3p, hsa-miR-7110-5p, hsa-miR-7111-3p, hsa-miR-7111-5p, hsa-miR-7112-3p, hsa-miR-7113-3p, hsa-miR-7113-5p,
hsa-miR-7114-3p, hsa-miR-7114-5p, hsa-miR-7150, hsa-miR-7151-3p, hsa-miR-7152-5p, hsa-miR-7154-3p, hsa-miR-7155-3p, hsa-miR-7155-5p, hsa-miR-7156-5p, hsa-miR-7157-5p, hsa-miR-7158-3p, hsa-miR-7158-5p, hsa-miR-7160-3p, hsa-miR-7161-5p, hsa-miR-7162-3p, hsa-miR-744-3p, hsa-miR-744-5p, hsa-miR-7515, hsa-miR-758-5p, hsa-miR-760, hsa-miR-761, hsa-miR-764, hsa-miR-765, hsa-miR-766-3p, hsa-miR-766-5p,
hsa-miR-767-3p, hsa-miR-767-5p, hsa-miR-769-3p, hsa-miR-769-5p, hsa-miR-7702, hsa-miR-7703, hsa-miR-7704, hsa-miR-7706, hsa-miR-7843-5p, hsa-miR-7845-5p, hsa-miR-7847-3p, hsa-miR-7849-3p, hsa-miR-7851-3p, hsa-miR-7852-3p, hsa-miR-7853-5p, hsa-miR-7854-3p, hsa-miR-7855-5p, hsa-miR-7856-5p, hsa-miR-7973, hsa-miR-7974, hsa-miR-7977, hsa-miR-802, hsa-miR-8052, hsa-miR-8053, hsa-miR-8054,
hsa-miR-8063, hsa-miR-8064, hsa-miR-8065, hsa-miR-8066, hsa-miR-8068, hsa-miR-8069, hsa-miR-8071, hsa-miR-8072, hsa-miR-8073, hsa-miR-8077, hsa-miR-8078, hsa-miR-8080, hsa-miR-8082, hsa-miR-8084, hsa-miR-8085, hsa-miR-8485, hsa-miR-873-3p, hsa-miR-873-5p, hsa-miR-874-3p, hsa-miR-875-3p, hsa-miR-875-5p, hsa-miR-876-3p, hsa-miR-877-3p, hsa-miR-877-5p, hsa-miR-885-3p,
hsa-miR-887-5p, hsa-miR-888-3p, hsa-miR-888-5p, hsa-miR-889-3p, hsa-miR-890, hsa-miR-891a-3p, hsa-miR-891b, hsa-miR-892a, hsa-miR-892b, hsa-miR-892c-5p, hsa-miR-9-3p, hsa-miR-9-5p, hsa-miR-920, hsa-miR-922, hsa-miR-924, hsa-miR-92a-1-5p, hsa-miR-92a-2-5p, hsa-miR-92a-3p, hsa-miR-92b-3p, hsa-miR-92b-5p, hsa-miR-93-3p, hsa-miR-93-5p, hsa-miR-936, hsa-miR-937-5p, hsa-miR-938,
hsa-miR-939-3p, hsa-miR-939-5p, hsa-miR-940, hsa-miR-942-5p, hsa-miR-944, hsa-miR-95-3p, hsa-miR-9500, hsa-miR-96-3p, hsa-miR-96-5p, hsa-miR-98-3p, hsa-miR-98-5p, hsa-miR-99a-5p
